GO term: WD40-repeat domain binding
Species: Gallus gallus
Database: Gene Ontology annotations
Description: Binding to a WD40 repeat domain of a protein. The WD40 repeat is a short structural motif of approximately 40 amino acids, often terminating in a tryptophan-aspartic acid (W-D) dipeptide. Several of these repeats are combined to form a type of protein domain called the WD domain.
Identifier: GO:0071987
Synonyms: beta-transducin repeat domain binding; WD domain binding
Parent terms: is a protein domain specific binding
Aspect: molecular function
Evidence codes: IEA electronic annotation

Genes annotated directly: enables, IEA (4):
DDB1, MAP1S, MYB, USP47
